Organism: Homo sapiens
Source: Harmonizome dataset GeneRIF Biological Term Annotations
Set type: biological term
Association: gene-biological term associations from literature-supported statements describing functions of genes
Measurement: association by literature curation

Genes (936):
ABAT, ABCA1, ABCB1, ABCC1, ABCG2, ABL1, ACADS, ACAT1, ACE, ACE2, ACHE, ACSM2A, ACTG1, ACTL6A, ACVR2B, ACY1, ADA, ADAM12, ADAM15, ADAM17, ADAM33, ADAM8, ADAM9, ADAMTS1, ADAMTS10,
ADAMTS4, ADAMTS5, ADAR, ADARB1, ADCY1, ADCY10, ADCY6, ADCY7, ADCY8, ADH4, ADH5, ADK, ADM, AGAP1, AGO1, AGO2, AGXT, AHCY, AHR, AICDA, AKAP1, AKAP13, AKAP8, AKR1B1, AKR1B10,
AKR1C3, AKT1, AKT2, ALAS2, ALB, ALDH16A1, ALDH1L1, ALDH4A1, ALDH5A1, ALK, ALOX15, ALOX15B, ALOX5, ALOXE3, ALPL, ALPP, AMD1, AMFR, ANOS1, AOX1, APEX1, APH1A, APOA1, APOB, APOBEC1,
APOBEC3A, APOBEC3C, APOBEC3F, APOBEC3G, APOC2, APOD, APOH, APP, ARAP3, ARF6, ARFGAP1, ARG1, ARHGAP26, ARHGAP6, ARHGEF5, ARIH1, ARSA, AS3MT, ASAP3, ASH2L, ASPA, ASPNAT, ATAT1, ATG4A, ATG4B,
ATOX1, ATP1A1, ATP2A3, ATP5F1A, ATP5F1B, ATP6V0A2, ATP7B, ATXN3, ATXN7, AURKA, AURKB, B4GALT7, BAAT, BACE1, BANF1, BAP1, BAX, BCHE, BCL2, BCO1, BCR, BID, BIRC2, BIRC3, BLM,
BMX, BRAF, BRIP1, BTK, C1D, C1GALT1, C1GALT1C1, C1R, C1RL, C1S, C3, CA1, CA2, CA4, CA5A, CA5B, CA6, CA8, CA9, CALM1, CAPN2, CARM1, CASP1, CASP2, CASP8,
CBS, CCL22, CCNA2, CCNB1, CCND1, CD38, CDA, CDC25A, CDC25B, CDC25C, CDC37, CDK1, CDK2, CDK5, CDK9, CDKL5, CES1, CES3, CFB, CFD, CFTR, CHEK1, CHGA, CHIT1, CHKA,
CHUK, CNOT1, CNOT8, CNP, COL1A1, COL1A2, COL3A1, COMT, COPS6, CPM, CPN1, CPOX, CREBBP, CSK, CSNK2A1, CSNK2A2, CSNK2B, CSTA, CTCF, CTNNB1, CTSA, CTSC, CTSD, CTSZ, CXCL8,
CYB5A, CYBB, CYP17A1, CYP19A1, CYP1A1, CYP1A2, CYP24A1, CYP26A1, CYP2A13, CYP2B6, CYP2C9, CYP2D6, CYP2E1, CYP2J2, CYP2S1, CYP3A4, CYP4A11, CYP7A1, CYTH2, DAPK1, DCK, DCLRE1C, DGKE, DHDH, DHFR,
DICER1, DIO3, DIS3, DIS3L, DKC1, DLAT, DLD, DNLZ, DNM1, DNM1L, DNMT1, DNMT3A, DNMT3L, DOCK1, DOCK2, DPP3, DPP4, DPP7, DPYSL2, DRD1, DRD2, DUOX1, DUOX2, DUSP10, DUSP12,
DUSP15, DUSP19, DUSP3, DUSP4, DUSP5, DUSP9, DUT, DYRK1A, DYRK4, EGF, EGFR, EGLN1, EIF2AK2, EIF2S1, EML4, ENDOG, ENO3, ENPP2, ENPP7, ENTPD1, ENTPD2, EP300, EPHA3, EPHB2, EPHB3,
EPHB4, EPHX2, EPM2A, EPX, ERAP1, ERCC1, ERCC4, ERN1, ERRFI1, ESD, ESR1, ETS1, EXO1, EXOSC10, EYA2, F10, F11, F12, F13A1, F13B, F2, F2R, F3, F5, F7,
F8, F9, FANCL, FASN, FBP1, FDXR, FECH, FEN1, FES, FGF1, FKBP8, FMO3, FOXA2, FURIN, FXYD1, FXYD2, FYN, G6PC1, G6PC2, G6PC3, G6PD, GAD1, GAD2, GAK, GALC,
GALE, GALNS, GALNT10, GALNT2, GAPDH, GART, GBA1, GBE1, GBP1, GCK, GCLC, GFER, GFUS, GGT1, GLA, GLB1, GLRX, GLRX2, GMDS, GMPPA, GMPR2, GNA13, GPD1, GPI, GPIHBP1,
GRK2, GSK3B, GSN, GSTA1, GSTA4, GSTM2, GSTP1, GSTT1, GSTZ1, GUCY1A2, GUCY2C, GUCY2D, GZMM, H2BC10, H3C15, H3C2, HABP2, HADH, HARS1, HCK, HDAC4, HDAC6, HEMK2, HGD, HIF1A,
HIF1AN, HK1, HLA-DMA, HLA-DMB, HLCS, HMGCR, HPGD, HPRT1, HPSE, HPX, HSD11B2, HSD17B12, HSD17B4, HSD17B7, HSP90AA1, HSP90AA2P, HSPA9, HTRA2, HUS1, HYAL1, IDE, IDH1, IDH2, IDH3A, IDH3G,
IDO1, IFNA2, IGF1R, IKBKB, IKBKE, IKBKG, IL1B, ILK, IMPDH2, INPP4B, INS, ITCH, ITGA6, ITGAM, ITGB2, ITGB4, ITK, ITPA, ITPKB, IVD, JAG1, JAK1, JAK2, JMJD6, KAT2A,
KAT2B, KDM3A, KDM4A, KDM8, KIF11, KIF15, KIF17, KIF2C, KISS1R, KIT, KLF4, KLK3, KLKB1, KLRB1, KMT2A, KMT5A, KRAS, KSR2, LAT, LCAT, LEF1, LIG1, LIG4, LIPC, LIPE,
LIPG, LMTK2, LNPEP, LONP1, LOX, LOXL2, LPIN1, LPL, LPO, LRAT, LRRK2, LTA4H, LTC4S, LVRN, LYN, MAD2L1, MAFA, MALT1, MAN1B1, MAN2B1, MAOA, MAOB, MAP2K1, MAP3K1, MAP3K5,
MAP4, MAP4K1, MAPK1, MAPK14, MAPK3, MAPK8, MAPT, MARK1, MARK2, MARS1, MAT2B, MDM2, MDM4, ME1, MEF2A, MELK, MET, MGAM, MGAT1, MGLL, MGST2, MKNK1, MLYCD, MMACHC, MMP1,
MMP10, MMP12, MMP13, MMP14, MMP15, MMP16, MMP2, MMP3, MMP7, MMP8, MMP9, MPO, MPST, MRI1, MSRA, MT3, MTM1, MTMR12, MTMR14, MTMR6, MTOR, MTPAP, MTRR, MTTP, MUSK,
MYBBP1A, MYC, MYCBP, MYD88, NAA20, NAA25, NAA30, NAA50, NAGA, NAGS, NAPSA, NAT1, NAT2, NCALD, NCF1C, NDFIP1, NDFIP2, NDRG2, NEDD8, NEK8, NET1, NF1, NFATC1, NFATC2, NFE2L2,
NFKB1, NFKBIA, NGFR, NME1, NMNAT1, NOD2, NOLC1, NOS1, NOS3, NOX4, NOX5, NPM1, NPR1, NPR2, NQO2, NR4A1, NT5C3A, NTHL1, NTRK1, NUAK1, NUMB, NUP214, OARD1, OGA, OGG1,
OGT, OXSR1, P4HA3, P4HB, PADI4, PAH, PAK2, PAM, PANK1, PANK2, PANK3, PAPOLG, PARK7, PARP1, PARP10, PAWR, PCNA, PCSK9, PCYT2, PDE10A, PDE11A, PDE2A, PDE3A, PDE4B, PDE4D,
PDE5A, PDE6C, PDE6G, PDE7A, PDE8A, PDHX, PDK1, PDP1, PDP2, PEA15, PGK1, PGM1, PHF8, PHPT1, PIK3CA, PIK3CB, PIK3CG, PIK3IP1, PIK3R1, PIK3R2, PIN1, PIP5K1C, PLA2G1B, PLA2G2A, PLA2G2D,
PLA2G4A, PLA2G6, PLAAT1, PLAAT3, PLAGL1, PLAT, PLCB2, PLCB4, PLCD1, PLCG1, PLCH1, PLCL1, PLD2, PLG, PLK1, PMM2, PMVK, PNLIP, PNP, PNPLA1, PNPLA6, PNPLA8, PNPO, POLA1, POLB,
POLD1, POLD2, POLE, POLG, POLG2, POLH, POLL, POLM, POLN, POLR3A, POLRMT, POMGNT1, PON1, POP1, POR, PPARGC1A, PPIA, PPIP5K2, PPOX, PPP1CA, PPP1CC, PPP1R14B, PPP1R16A, PPP2CA, PPP2R1A,
PPP2R1B, PPP2R5A, PPP3CA, PPP4C, PPP4R2, PPP4R4, PPP5C, PRCP, PRDX1, PRDX4, PRDX5, PRDX6, PRIM2, PRIMPOL, PRKAA1, PRKAA2, PRKAB1, PRKACA, PRKACB, PRKACG, PRKAG1, PRKAR1A, PRKAR2A, PRKAR2B, PRKCB,
PRKCD, PRKCE, PRKCG, PRKCH, PRKCI, PRKCZ, PRKD1, PRKD2, PRKD3, PRKDC, PRMT7, PRNP, PRPF19, PRSS50, PRUNE2, PSEN1, PSEN2, PSENEN, PSMB1, PSMB5, PSMB8, PTEN, PTGDR2, PTGIS, PTGS1,
PTGS2, PTK2, PTK6, PTPA, PTPN1, PTPN11, PTPN13, PTPN18, PTPN22, PTPN4, PTPN7, PTPRA, PTPRE, PTPRT, PXDN, PYCARD, QTRT1, QTRT2, RABGEF1, RAC1, RAD1, RAD51, RAD9A, RAF1, RAG1,
RANBP9, RAPGEF1, RAPGEF3, RARS1, RB1, RBBP5, RBL1, RBL2, RCAN1, RD3, RDH11, RECQL5, RET, REXO4, RHEB, RHOA, RNASE1, RNASE3, RNASEH1, RNASET2, RNF31, ROCK2, RPN1, RPS19BP1, RPS2,
RPS6KA1, RPS6KA4, RRM2, RRM2B, RTEL1, SAE1, SAMHD1, SDSL, SENP1, SENP6, SEPSECS, SERPINA1, SERPINA10, SERPINE1, SETD7, SETMAR, SF1, SGK1, SIAH1, SIRT1, SIRT2, SIRT3, SIRT4, SLC16A4, SLC25A4,
SLC6A3, SMARCA2, SMARCA4, SMPD2, SMUG1, SNCA, SOAT1, SOAT2, SOCS3, SOD1, SOD2, SORD, SOS1, SPHK1, SRC, SRPK1, SRRM2, SRXN1, SSH1, ST14, ST3GAL1, ST6GAL1, STAMBP, STAT3, STK24,
STK38, STMN1, STT3B, SULT1E1, SULT2B1, SUMO1, SYK, TALDO1, TAOK1, TAP1, TAP2, TARBP2, TBK1, TBXAS1, TDG, TDP1, TERC, TERF1, TERT, TET2, TGM2, TGS1, TH, THAP9, THG1L,
TIMP1, TIMP2, TIPIN, TK1, TMPRSS11A, TMPRSS15, TNF, TNFAIP3, TNFAIP6, TNFRSF10A, TNKS, TOP1, TOP2A, TOP2B, TOR1A, TP53, TPH1, TPH2, TPI1, TPP1, TPPP, TPSAB1, TPTE2, TREX1, TRIM63,
TRPM6, TRPM7, TTK, TTN, TXN, TXNDC5, TXNRD1, TYK2, TYMP, TYMS, TYRP1, U2AF1, U2AF2, UBA1, UBA2, UBA3, UBE2D1, UBE2I, UBE2M, UBE3A, UBR5, UCHL5, UCK2, UGDH, UGGT1,
UGGT2, UGT1A, UGT1A1, UGT1A10, UGT1A6, UGT1A7, UGT1A9, UGT2B7, UNG, UPF1, UPF2, USB1, USP11, USP14, USP19, USP2, USP22, USP37, USP5, USP6, VASP, VAV1, VAV2, VEGFA, VHL,
WDR5, WNK1, WNK3, WRN, XDH, XRCC4, XRCC5, XRCC6, XYLT1, YARS1, YY1

Gene set: catalytic
